# Skeletal muscle - Neutrophils (cell type enriched in tissue)

Organism: Homo sapiens
Source: Human Protein Atlas

Genes (33):
AQP9, ALPL, MMP25, VNN2, ARG1, PROK2, MMP9, FPR1, APOBEC3A, IL18RAP, S100A12, ITGAX, S100A8, MGAM, SELL, CXCR1, CST7, FCGR3B, HAL, PADI4, CXCR2, S100P, SERPINA1, FPR2, IL1R2,
ADGRG3, LILRA5, CD177, BCL2A1, FFAR2, CSF3R, MCEMP1, FCAR
